GO term: hindgut morphogenesis
Species: Caenorhabditis elegans
Database: Gene Ontology annotations
Description: The process in which the anatomical structures of the hindgut are generated and organized.
Identifier: GO:0007442
Parent terms: is a anatomical structure morphogenesis; part of digestive tract morphogenesis; part of hindgut development
Child terms with annotated genes: post-embryonic hindgut morphogenesis (1)
Aspect: biological process
Evidence codes: IMP mutant phenotype

Genes annotated directly (1):
- lin-48 (Transcription factor ovo-like homolog lin-48): involved in, IMP PMID:10511553; IMP PMID:11532910

Further genes annotated to more specific terms (1):
mab-9
